Organism: Caenorhabditis elegans
Source: WormBase anatomy annotations

Genes expressed here (1):
- lin-12 (lin-12/Notch intracellular domain): WBPaper00002277

Structure: Z1.ppap
Post-embryonic cell of pedigree Z1.ppap.
Identifier: WBbt:0007654
Parent terms: is a post-embryonic cell
